microRNA set: biological process (GO:0008150)
Species: Rattus norvegicus
Database: miEAA, GO Annotations indirect mature

microRNAs (9):
- rno-miR-127-3p
- rno-miR-130b-3p
- rno-miR-17-5p
- rno-miR-200a-3p
- rno-miR-21-5p
- rno-miR-29a-3p
- rno-miR-29b-3p
- rno-miR-29c-3p
- rno-miR-378a-3p
